# rhabdomyolysis

Organism: Homo sapiens
Source: Harmonizome dataset GeneRIF Biological Term Annotations
Set type: biological term
Association: gene-biological term associations from literature-supported statements describing functions of genes
Measurement: association by literature curation

Necrosis or disintegration of skeletal muscle often followed by myoglobinuria. (Experimental Factor Ontology, EFO_0003867)

Genes (14):
- CYP2B6 (cytochrome P450 family 2 subfamily B member 6)
- LPIN2 (lipin 2)
- LPIN3 (lipin 3)
- CKM (creatine kinase, M-type)
- MB (myoglobin)
- LDHA (lactate dehydrogenase A)
- LPIN1 (lipin 1)
- MT-CO3 (mitochondrially encoded cytochrome c oxidase III)
- KCNJ11 (potassium inwardly rectifying channel subfamily J member 11)
- RYR1 (ryanodine receptor 1)
- CYP3A4 (cytochrome P450 family 3 subfamily A member 4)
- ACADVL (acyl-CoA dehydrogenase very long chain)
- CPT2 (carnitine palmitoyltransferase 2)
- CPT1B (carnitine palmitoyltransferase 1B)
